Disease: alexithymia
Species: Xenopus laevis
Database: Alliance of Genome Resources disease annotations
Description: An agnosia that is a deficiency in understanding, processing, or describing emotions.
Identifier: DOID:0060131
Parent terms: is a agnosia
Evidence codes: IEA electronic annotation

Associated genes (5):
- ankk1.L (ankyrin repeat and kinase domain containing 1 L homeolog): implicated via orthology, IEA based on ANKK1 (Hsa)
- slc6a4.L (solute carrier family 6 (neurotransmitter transporter), member 4 L homeolog): implicated via orthology, IEA based on SLC6A4 (Hsa)
- slc6a4.S (solute carrier family 6 (neurotransmitter transporter), member 4 S homeolog): implicated via orthology, IEA based on SLC6A4 (Hsa)
- slc6a4l.L (solute carrier family 6 (neurotransmitter transporter), member 4 like L homeolog): implicated via orthology, IEA based on SLC6A4 (Hsa)
- slc6a4l.S (solute carrier family 6 (neurotransmitter transporter), member 4 like S homeolog): implicated via orthology, IEA based on SLC6A4 (Hsa)
